Disease: acute pancreatitis
Species: Homo sapiens
Database: Rat Genome Database disease ontology annotations
Description: A pancreatitis that is characterized by inflammation of the pancreas over a short period of time and has symptoms of severe abdominal pain, nausea, vomiting, diarrhea, fever, and shock.
Identifier: DOID:2913
Parent terms: is a pancreatitis
Child terms with annotated genes: acute necrotizing pancreatitis (38); Acute Experimental Pancreatitis (34)
Evidence codes: IAGP association of genotype and phenotype; IDA direct assay; IEP expression pattern; ISO sequence orthology

Genes annotated directly (21):
- ARF1 (ARF GTPase 1): treatment, ISO PMID:22570480
- BIRC5 (baculoviral IAP repeat containing 5): ISO PMID:19726343
- BMI1 (BMI1 proto-oncogene, polycomb ring finger): ISO PMID:19585519
- CCK (cholecystokinin): disease progression, IEP PMID:11185710
- CD163 (CD163 molecule): IEP PMID:26339412
- CFTR (CF transmembrane conductance regulator): IAGP from ClinVar PMID:10376575; IAGP from ClinVar PMID:12820707
- CX3CL1 (C-X3-C motif chemokine ligand 1): treatment, ISO PMID:22213034
- DNASE1L3 (deoxyribonuclease 1L3): IAGP from ClinVar PMID:25741868
- F3 (coagulation factor III, tissue factor): IEP PMID:27923687
- F7 (coagulation factor VII): treatment, IDA PMID:17506000
- FGA (fibrinogen alpha chain): ISO PMID:19954227
- IL10 (interleukin 10): IAGP PMID:27173345
- IRF9 (interferon regulatory factor 9): ISO PMID:32462510
- KIT (KIT proto-oncogene, receptor tyrosine kinase): ISO PMID:23599644
- LEP (leptin): ISO PMID:26634430
- MIR155 (microRNA 155): severity, IEP PMID:29937734; IEP PMID:30497068
- MTNR1B (melatonin receptor 1B): ISO PMID:12510864
- REG3A (regenerating family member 3 alpha): severity, ISO PMID:18437087
- SERPINA1 (serpin family A member 1): IEP PMID:26634430; ISO PMID:26634430
- TLR4 (toll like receptor 4): ISO PMID:18436016
- TREM1 (triggering receptor expressed on myeloid cells 1): ameliorates, ISO PMID:19787284 | severity, ISO PMID:26250893

Shown not to apply (1):
- IL10 : no association, IAGP PMID:27173345

Further genes annotated to more specific terms (64):
ADCYAP1, ARG1, ATP2A2, BCL2L1, BECN1, BTG2, C5, C5AR1, CALCA, CASP3, CCL2, CD46, CD59, CDKN1A, CTSB, CXCL1, CXCL2, EDNRA, EXTL3, FAS, FASLG, GSS, HMGB1, HSPA5, ICAM1,
IL17A, IL1B, IL1RN, IL4, IL6, JAK1, KMO, KRAS, LAMP2, MAP1LC3A, MDM2, MIF, MMP2, NFKBIA, NOS1, NOS2, PARP1, PDX1, PROC, PROCR, PTAFR, PTHLH, REG1A, RELA, SELP,
SERPINC1, SERPINE1, SERPINF1, SERPINF2, SERPING1, SPINK1, TACR1, TBXAS1, TLR2, TLR9, TNF, TNFRSF1A, TNFRSF1B, VWF
